MAP3K12 (mitogen-activated protein kinase kinase kinase 12)
Homo sapiens, KEA3, prePPI library

Content: binding partners predicted by PrePPI

Interacting proteins (402):
AAK1, ABI1, ABL1, ABL2, ACVR1B, AKT1, AKT2, AKT3, ALK, APBB1, AR, ARHGEF6, ARRB1, ATM, AURKA, AXIN1, BAZ1B, BCL2, BCORL1, BDKRB2, BIRC7, BLK, BMPR1B, BMPR2, BMX,
BRAF, BRSK1, BRSK2, BTK, BUB1B, CAD, CAMK1, CAMK1D, CAMK2A, CAMK2B, CAMK2D, CAMKK1, CAMKK2, CAV1, CCNA2, CCNB1, CCNG1, CD44, CDC42BPA, CDC42BPB, CDK1, CDK10, CDK11A, CDK11B, CDK12,
CDK13, CDK14, CDK16, CDK18, CDK2, CDK20, CDK4, CDK5, CDK5R1, CDK7, CDK8, CDK9, CDKL2, CDKL5, CHD3, CHEK1, CILK1, CLK1, CLK3, CLK4, CNKSR3, CRKL, CSNK1A1, CSNK1D, CSNK1E,
CSNK1G2, CSNK2A1, CSNK2A2, CSNK2A3, CTNNB1, DAPK3, DAXX, DBNL, DCLK1, DCLK2, DCLK3, DDR2, DMPK, DSTYK, DUSP10, DUSP9, DYRK1A, DYRK1B, EGFR, EIF2AK1, EIF2AK2, EIF2AK3, ELAVL1, EP300, EPHA3,
EPHA4, EPHB2, EPHB6, ERBB2, ERBB4, ERN1, ESR1, ESR2, FER, FES, FGFR1, FGFR3, FGR, FLT1, FRA10AC1, FTL, FYN, GAK, GALNT1, GALNT2, GALNT3, GRB2, GRK1, GRK2, GRK4,
GRK5, GRK6, GSK3A, GSK3B, GUCY2F, HCK, HDAC4, HDAC6, HIPK2, HIPK3, HSP90AA1, HSP90AB1, IGF1R, IKBKB, IKBKE, IL6, ILK, INPP5J, INSR, INSRR, IRAK1, IRAK2, IRAK3, ITGA5, ITGB2,
ITGB3, ITK, JAK1, JAK2, JAK3, JUN, KALRN, KDM6B, KIT, LATS1, LATS2, LCK, LIMK1, LIMK2, LMTK1, LMTK2, LMTK3, LRRK1, LRRK2, LYN, MAK, MAP2, MAP2K1, MAP2K2, MAP2K4,
MAP2K5, MAP2K6, MAP2K7, MAP3K1, MAP3K10, MAP3K11, MAP3K12, MAP3K13, MAP3K14, MAP3K2, MAP3K20, MAP3K21, MAP3K3, MAP3K4, MAP3K5, MAP3K6, MAP3K7, MAP3K8, MAP3K9, MAP4K1, MAP4K2, MAP4K3, MAP4K5, MAPK1, MAPK10,
MAPK11, MAPK14, MAPK15, MAPK3, MAPK6, MAPK7, MAPK8, MAPK8IP1, MAPK8IP2, MAPK8IP3, MAPK9, MAPKAPK2, MAPKAPK5, MAPKBP1, MARK1, MARK2, MARK3, MARK4, MAST2, MAST4, MASTL, MBIP, MEN1, MINK1, MMS19,
MPHOSPH8, MRE11, MTOR, MYLK, MYLK2, MYO3A, NCOR1, NEK11, NEK2, NEK3, NEK4, NEK6, NEK8, NEK9, NFKB1, NIM1K, NLK, NR1H2, NR3C1, NRBP1, NRBP2, NRK, NTRK3, NUAK1, NUAK2,
OBSCN, OXSR1, PAK1, PAK2, PAK3, PAK4, PAK5, PDGFRA, PDGFRB, PDPK1, PGR, PHKG1, PHKG2, PIM1, PINK1, PKN1, PKN3, PLK1, PLK3, PLK4, PRKAA1, PRKACA, PRKACB, PRKACG, PRKAG2,
PRKAR1B, PRKAR2A, PRKCA, PRKCB, PRKCD, PRKCE, PRKCI, PRKCQ, PRKCZ, PRKD1, PRKD2, PRKD3, PRKDC, PRKG1, PRKG2, PSKH1, PSKH2, PTK2, PTK2B, PTPN11, RAD50, RAF1, RARA, RET, RGS1,
RIPK1, RIPK2, RIPK3, RND2, ROR2, RPL18A, RPS6KA1, RPS6KA2, RPS6KA3, RPS6KA4, RPS6KA5, RPS6KB1, RPS6KB2, RXRA, RYK, SBK1, SCYL2, SFN, SGK1, SH2D3A, SH2D3C, SH3RF1, SHC1, SIK2, SIK3,
SIRT1, SMAD7, SMG1, SNRK, SOCS1, SORBS3, SPEG, SRC, STAT1, STAT3, STAT5A, STK11, STK17A, STK25, STK3, STK32B, STK32C, STK36, STK39, STK4, STRADA, STRADB, SYK, TAF1, TAOK2,
TAOK3, TEC, TESK1, TGFB1, TGFBR1, TGFBR2, TGM2, THRA, TLK1, TLK2, TNIK, TNK1, TNK2, TNKS, TNNI3K, TP53, TP73, TRAF2, TRAF4, TRAF6, TRIB1, TRIB2, TRIB3, TRIM28, TRPM7,
TRRAP, TSC22D1, TSSK1B, TSSK2, TSSK4, TSSK6, TTBK2, TYK2, UBE2B, UHMK1, ULK1, ULK2, ULK4, VDR, VRK1, VRK2, VRK3, WNK2, WNK4, YES1, YWHAB, YWHAE, YWHAG, YWHAQ, YWHAZ,
ZAP70, ZEB2
